Transcription factor ii h holoenzyme (TFIIH)
Drosophila melanogaster, FlyBase gene groups

Identifier: FBgg0000350
Parent terms: subgroup of General transcription factors (GTF)
Child terms with annotated genes: Transcription factor ii h - core complex (TFIIH-C) (7); Cdk-activating kinase complex (CAK) (3)

Transcription factor ii h - core complex (TFIIH-C) (7):
- hay (haywire)
- mrn (marionette)
- Ssl1 (Suppressor of stem-loop mutation)
- Tfb1 (Transcription factor B1)
- Tfb4 (Transcription factor B4)
- Tfb5 (Transcription factor B5)
- Xpd (Xeroderma pigmentosum D)

Cdk-activating kinase complex (CAK) (3):
- CycH (Cyclin H)
- Mat1 (Menage a trois 1)
- Cdk7 (Cyclin-dependent kinase 7)
